CDP-diacylglycerol-glycerol-3-phosphate 3-phosphatidyltransferase activity
Canis lupus familiaris, Gene Ontology annotations

Catalysis of the reaction: sn-glycerol 3-phosphate + CDP-diacylglycerol = 3-(3-sn-phosphatidyl)-sn-glycerol 1-phosphate + CMP + H+.

Identifier: GO:0008444
Parent terms: is a CDP-alcohol phosphatidyltransferase activity
Aspect: molecular function
Evidence codes: IEA electronic annotation

Genes annotated directly (1):
- PGS1 (phosphatidylglycerophosphate synthase 1): enables, IEA
